# mesenchyme (part 1 of 2)

Organism: Xenopus laevis
Source: Alliance of Genome Resources curated wild-type expression

Portion of embryonic tissue consisting of loosely organized, undifferentiated mesodermal or neural crest derived cells, that have specific properties (they are migratory, have no polarity). Mesenchyme cells are incorporated into a wide variety of structures including connective tissue, blood, bone and cartilage as development continues.

Genes expressed here (428):
- abcf2.L: (NF stage 26 to 28, RNA in situ) PMID:15223337
- abl2.L: (NF stage 28, RNA in situ) PMID:22305799; (NF stage 22, RNA in situ) PMID:22305799
- actc1.L: (NF stage 51 to 53, RNA in situ) PMID:16245333
- acvr1.L: (NF stage 37 and 38 to 39, RNA in situ) PMID:28584091; (NF stage 24 to 26, RNA in situ) PMID:28584091; 1 more
- acvr2a.L: (NF stage 24 to 26, RNA in situ) PMID:28584091; (NF stage 33 and 34 to 35/36, RNA in situ) PMID:28584091; 1 more
- acvr2b.L: (NF stage 24 to 26, RNA in situ) PMID:28584091; (NF stage 37 and 38 to 39, RNA in situ) PMID:28584091; 1 more
- adgra2.L: (NF stage 35 and 36, RNA in situ) PMID:29462671; (NF stage 18 to 23, RNA in situ) PMID:29462671; 5 more
- aifm2.S: (NF stage 51 to 53, RNA in situ) PMID:15254896
- akirin2.L: (NF stage 29 and 30, RNA in situ) PMID:28193841
- alcam.L: (NF stage 28, RNA in situ) PMID:28427856; (NF stage 29 and 30, RNA in situ) PMID:15614765
- aldh1a2.L: (NF stage 49, RNA in situ) PMID:21509899; (NF stage 55, RNA in situ) PMID:21509899; 10 more
- alx1.L (ALX homeobox 1 L homeolog): (NF stage 35 and 36 to 37/38, RNA in situ) PMID:25446275; (NF stage 33 and 34, RNA in situ) PMID:25446275
- alx4.L: (NF stage 35 and 36 to 37/38, RNA in situ) PMID:25446275; (NF stage 37 and 38, RNA in situ) PMID:25446275; 2 more
- apln.L: (NF stage 20, RNA in situ) PMID:17412318; (NF stage 28, RNA in situ) PMID:17412318
- arid5b.S: (NF stage 22, RNA in situ) PMID:25354457; (NF stage 22 to 25, RNA in situ) PMID:25354457
- arnt.S: (NF stage 28, RNA in situ) PMID:11578881
- aspn.L: (NF stage 35 and 36, RNA in situ) PMID:26443635
- atoh1.L: (NF stage 24, RNA in situ) PMID:27576864
- atp1b1.L: (NF stage 19 to 25, RNA in situ) PMID:11686233
- atp2a2.S: (NF stage 26 to 37/38, RNA in situ) PMID:21074636
- axin2l.S: (NF stage 33 and 34 to 35/36, RNA in situ) PMID:25156440
- baz1b.L: (NF stage 27, RNA in situ) PMID:16448863
- baz2b.S (bromodomain adjacent to zinc finger domain 2B S homeolog): (NF stage 27, RNA in situ) PMID:22826267
- bicc1.S: (NF stage 29 and 30, RNA in situ) PMID:17521625
- bmal1.S: (NF stage 28, RNA in situ) PMID:18716681
- bmp2.L: (NF stage 37 and 38 to 39, RNA in situ) PMID:28584091
- bmp2.S (bone morphogenetic protein 2 S homeolog): (NF stage 35 and 36, RNA in situ) PMID:16938438; (NF stage 33 and 34 to 35/36, RNA in situ) PMID:25156440
- bmp3.L: (NF stage 29 and 30, RNA in situ) PMID:12885561
- bmp4.L: (NF stage 25 to 32, RNA in situ) PMID:11044605; (NF stage 62, RNA in situ) PMID:17705305; 5 more
- bmp5.L: (NF stage 37 and 38 to 39, RNA in situ) PMID:28584091
- bmp6.L: (NF stage 37 and 38 to 39, RNA in situ) PMID:28584091
- bmp7.L: (NF stage 35 and 36, RNA in situ) PMID:17294367; (NF stage 37 and 38 to 39, RNA in situ) PMID:28584091; 2 more
- bmpr1a.L: (NF stage 37 and 38 to 39, RNA in situ) PMID:28584091; (NF stage 33 and 34 to 35/36, RNA in situ) PMID:28584091
- bmpr1a.S: (NF stage 33 and 34 to 35/36, RNA in situ) PMID:25156440; (NF stage 62, RNA in situ) PMID:17705305
- bmpr1b.L: (NF stage 33 and 34 to 35/36, RNA in situ) PMID:28584091; (NF stage 33 and 34 to 35/36, RNA in situ) PMID:25156440; 1 more
- bmpr2.L: (NF stage 22 to 23, RNA in situ) PMID:28584091; (NF stage 33 and 34 to 35/36, RNA in situ) PMID:28584091; 2 more
- bmpr2.S: (NF stage 35 and 36, RNA in situ) PMID:25156440; (NF stage 33 and 34, RNA in situ) PMID:17294367
- bop1.S: (NF stage 28, RNA in situ) PMID:21089078
- c1h12orf43.L: (NF stage 35 and 36, RNA in situ) PMID:25157132; (NF stage 29 and 30, RNA in situ) PMID:25157132
- cap1.L: (NF stage 26 to 29/30, RNA in situ) PMID:11960715
- ccdc50.L (coiled-coil domain containing 50 L homeolog): (NF stage 51 to 53, RNA in situ) PMID:15254896
- ccnd2.L (cyclin D2 L homeolog): (NF stage 22, RNA in situ) PMID:12711547; (NF stage 20, RNA in situ) PMID:12711547; 2 more
- cd93.S: (NF stage 28, RNA in situ) PMID:18956346
- cdc42.L: (NF stage 28, RNA in situ) PMID:11944942
- cdh2.L: (NF stage 10 to 22, RNA in situ) PMID:1286211; (NF stage 26 to 27, RNA in situ) PMID:1286211
- cdk1.L (cyclin-dependent kinase 1 L homeolog): (NF stage 33 and 34, RNA in situ) PMID:12711547
- cdx4.L: (NF stage 29 and 30, RNA in situ) PMID:9533951; (NF stage 14, RNA in situ) PMID:9533951; 1 more
- cebpb.S: (NF stage 29 and 30, RNA in situ) PMID:9831641
- celsr1.S: (NF stage 35 and 36, RNA in situ) PMID:22028899
- chd1.L (chromodomain helicase DNA binding protein 1 L homeolog): (NF stage 29 and 30 to 31, RNA in situ) PMID:32918369; (NF stage 40 to 41, RNA in situ) PMID:32918369; 1 more
- chrd.S: (NF stage 13, RNA in situ) PMID:19027850
- cirbp.L: (NF stage 28, RNA in situ) PMID:9602141; (NF stage 28, RNA in situ) PMID:18687117; 1 more
- clcnkb.L (chloride channel, voltage-sensitive Kb L homeolog): (NF stage 28, RNA in situ) PMID:16574097
- cldn6.2.L: (NF stage 25, RNA in situ) PMID:25979361; (NF stage 13 to 44, RNA in situ) PMID:14516656
- cldn6.L: (NF stage 13 to 44, RNA in situ) PMID:14516656
- cnr1.S: (NF stage 33 and 34, RNA in situ) PMID:25652037
- col18a1.L: (NF stage 29 and 30, RNA in situ) PMID:12175494; (NF stage 37 and 38, RNA in situ) PMID:12175494
- col1a1.S: (NF stage 54, RNA in situ) PMID:26186213; (NF stage 55 to 60, RNA in situ) PMID:26186213; 3 more
- cox4i1.L: (NF stage 28, RNA in situ) PMID:30311321
- crabp2.L: (NF stage 53, RNA in situ) PMID:21509899; (NF stage 56, RNA in situ) PMID:21509899; 5 more
- crem.L: (NF stage 24, RNA in situ) PMID:27576864
- ctcf.L: (NF stage 37 and 38, RNA in situ) PMID:11900981
- ctdnep1.L: (NF stage 28, RNA in situ) PMID:12083771
- ctsb.S: (NF stage 28, RNA in situ) PMID:15977180
- cxcl14.L (chemokine (C-X-C motif) ligand 14 L homeolog): (NF stage 35 and 36, RNA in situ) PMID:19488965
- cyp26a1.L: (NF stage 53, RNA in situ) PMID:21509899; (NF stage 54 to 55, RNA in situ) PMID:21509899
- cyp26b1.L (cytochrome P450 family 26 subfamily B member 1 L homeolog): (NF stage 52 to 56, RNA in situ) PMID:21509899; (NF stage 54, RNA in situ) PMID:21509899; 6 more
- ddx39a.S: (NF stage 28, RNA in situ) PMID:19900578; (NF stage 37 and 38, RNA in situ) PMID:19900578
- dimt1.L: (NF stage 53, RNA in situ) PMID:15254896
- dio2.L: (NF stage 62 to 64, RNA in situ) PMID:14729480; (NF stage 61 to 62, RNA in situ) PMID:14729480
- dkk1.L: (NF stage 24, RNA in situ) PMID:30797757; (NF stage 26, RNA in situ) PMID:10495270
- dkk1.S: (NF stage 26, RNA in situ) PMID:10495270; (NF stage 21, RNA in situ) PMID:17266950
- dll1.L: (NF stage 24, RNA in situ) PMID:16574097; (NF stage 24, RNA in situ) PMID:23362348; 3 more
- dlx1.L: (NF stage 35 and 36 to 37/38, RNA in situ) PMID:25446275
- dlx2.L: (NF stage 28, RNA in situ) PMID:26806704
- dmrta2.S: (NF stage 26, RNA in situ) PMID:23064029
- dnah5.L: (NF stage 44, RNA in situ) PMID:19450574
- dnajc27.L: (NF stage 28, RNA in situ) PMID:11960701
- dnmbp.L: (NF stage 26 to 37/38, RNA in situ) PMID:30863317; (NF stage 26, RNA in situ) PMID:30863317
- dnmbp.S: (NF stage 26, RNA in situ) PMID:30863317; (NF stage 29 and 30, RNA in situ) PMID:30863317
- drg1.L: (NF stage 32, RNA in situ) PMID:14644502; (NF stage 27, RNA in situ) PMID:14644502
- drg2.S: (NF stage 22, RNA in situ) PMID:14644502; (NF stage 27, RNA in situ) PMID:14644502; 1 more
- dvl1.L: (NF stage 25, RNA in situ) PMID:22028899
- dvl2.L: (NF stage 35 and 36, RNA in situ) PMID:22028899
- edn2.L: (NF stage 37 and 38, RNA in situ) PMID:27677704
- edn3.L: (NF stage 33 and 34, RNA in situ) PMID:27677704; (NF stage 37 and 38, RNA in situ) PMID:27677704
- efnb1.L: (NF stage 27, RNA in situ) PMID:24801179; (NF stage 29 and 30, RNA in situ) PMID:15763213; 1 more
- elp3.L: (NF stage 26, RNA in situ) PMID:27189455
- emx1.S: (NF stage 23, RNA in situ) PMID:21529371; (NF stage 28, RNA in situ) PMID:21529371
- emx1l.S: (NF stage 24, RNA in situ) PMID:9545539
- enah.L: (NF stage 28, RNA in situ) PMID:15778995
- enc1.2.L: (NF stage 20 to 21, RNA in situ) PMID:12972004
- enpp2.L: (NF stage 32, RNA in situ) PMID:19598106
- enpp2.S: (NF stage 32, RNA in situ) PMID:19598106
- enpp6.L: (NF stage 28, RNA in situ) PMID:19598106
- epha2.L: (NF stage 21 to 56, RNA in situ) PMID:7655077
- epha4.S: (NF stage 26, RNA in situ) PMID:16574097; (NF stage 26, RNA in situ) PMID:9259557; 3 more
- ephb3.L (EPH receptor B3 L homeolog): (NF stage 33 and 34, RNA in situ) PMID:10603345
- erbb2.S: (NF stage 26 to 28, RNA in situ) PMID:16258939
- erbb3.L: (NF stage 28, RNA in situ) PMID:16258939
- erlec1.L: (NF stage 28, RNA in situ) PMID:16531414
- errfi1.S: (NF stage 26, RNA in situ) PMID:15298682; (NF stage 24, RNA in situ) PMID:15298682
- ets1.S: (NF stage 28, RNA in situ) PMID:26198637; (NF stage 37 and 38, RNA in situ) PMID:26198637
- ets2.S: (NF stage 25, RNA in situ) PMID:26198637
- etv1.S: (NF stage 23, RNA in situ) PMID:10096063; (NF stage 22, RNA in situ) PMID:10096064
- evx1.L: (NF stage 29 and 30, RNA in situ) PMID:9533951
- eya2.L: (NF stage 28, RNA in situ) PMID:21089078; (NF stage 24, RNA in situ) PMID:21089078
- eya2.S: (NF stage 24, RNA in situ) PMID:21089078
- fat1.L: (NF stage 33 and 34, RNA in situ) PMID:24801179; (NF stage 27, RNA in situ) PMID:24801179
- fbn3.L: (NF stage 40, RNA in situ) PMID:16607639
- fbrsl1.L: (NF stage 37 and 38, RNA in situ) PMID:38501224
- fermt1.S: (NF stage 28, RNA in situ) PMID:21761481
- fgf10.S: (NF stage 53, RNA in situ) PMID:10677252; (NF stage 56, RNA in situ) PMID:16154125; 4 more
- fgf2.L: (NF stage 57, RNA in situ) PMID:11237471
- fgf8.L: (NF stage 26, RNA in situ) PMID:15254904; (NF stage 52, RNA in situ) PMID:24823862; 4 more
- fgfr1.S: (NF stage 54 to 57, RNA in situ) PMID:9824558; (NF stage 33 and 34 to 35/36, RNA in situ) PMID:25156440
- fgfr2.L: (NF stage 33 and 34 to 35/36, RNA in situ) PMID:25156440; (NF stage 32, RNA in situ) PMID:24478172
- fgfr3.L: (NF stage 33 and 34, RNA in situ) PMID:20044036
- fgfr4.L: (NF stage 33 and 34 to 35/36, RNA in situ) PMID:25156440
- fkbp10.L: (NF stage 35 and 36, RNA in situ) PMID:10842073
- fli1.S (Fli-1 proto-oncogene, ETS transcription factor S homeolog): (NF stage 45, RNA in situ) PMID:19890915; (NF stage 41, RNA in situ) PMID:19890915
- flot1.L: (NF stage 32 to 33/34, RNA in situ) PMID:15517583; (NF stage 39 to 40, RNA in situ) PMID:15517583
- flot1.S: (NF stage 33 and 34, RNA in situ) PMID:15517583
- foxc1.S: (NF stage 28, RNA in situ) PMID:22954963; (NF stage 25 to 26, RNA in situ) PMID:9767159; 1 more
- foxc2.L: (NF stage 35 and 36, RNA in situ) PMID:20431116; (NF stage 24 to 29/30, RNA in situ) PMID:19660447; 1 more
- foxc2.S: (NF stage 35 and 36, RNA in situ) PMID:20431116
- foxd2.S: (NF stage 41, RNA in situ) PMID:11804794; (NF stage 37 and 38, RNA in situ) PMID:11804794
- foxf2.L: (NF stage 66, RNA in situ) PMID:20336609; (NF stage 35 and 36, RNA in situ) PMID:20336609; 1 more
- foxj1.2.L: (NF stage 28, RNA in situ) PMID:16461016
- foxj1.L: (NF stage 12 to 35/36, RNA in situ) PMID:14986136
- foxn3.S: (NF stage 37 and 38, RNA in situ) PMID:16525939
- foxo1.L: (NF stage 2 (2-cell) to 35/36, RNA in situ) PMID:15567714; (NF stage 35 and 36, RNA in situ) PMID:15567714
- foxo4.L: (NF stage 37 and 38, RNA in situ) PMID:19895805; (NF stage 35 and 36, RNA in situ) PMID:19895805
- foxp1.S: (NF stage 41, RNA in situ) PMID:15744668; (NF stage 35 and 36, RNA in situ) PMID:15744668
- frs3.S: (NF stage 25 to 35/36, RNA in situ) PMID:25446028; (NF stage 28, RNA in situ) PMID:25446028
- fry.L (FRY microtubule binding protein L homeolog): (NF stage 25, RNA in situ) PMID:30375416
- frzb.S: (NF stage 45, RNA in situ) PMID:19890915; (NF stage 41, RNA in situ) PMID:19890915
- fst.L (follistatin L homeolog): (NF stage 20 to 21, RNA in situ) PMID:29530451
- fstl1.L: (NF stage 29 and 30, RNA in situ) PMID:9920730
- furin.L: (NF stage 28 to 32, RNA in situ) PMID:15844195
- fxyd2.S: (NF stage 28 to 39, RNA in situ) PMID:11686233
- fzd4.S (frizzled class receptor 4 S homeolog): (NF stage 35 and 36, RNA in situ) PMID:22028899; (NF stage 25, RNA in situ) PMID:22028899
- fzd6.S: (NF stage 35 and 36, RNA in situ) PMID:22028899
- fzd7.L: (NF stage 27, RNA in situ) PMID:10751186; (NF stage 35 and 36, RNA in situ) PMID:22028899; 3 more
- fzd8.L: (NF stage 25, RNA in situ) PMID:22028899; (NF stage 35 and 36, RNA in situ) PMID:22028899
- gadd45a.S: (NF stage 32, RNA in situ) PMID:21854844
- gadd45b.L: (NF stage 32, RNA in situ) PMID:21854844
- gask1b.S: (NF stage 25, RNA in situ) PMID:18956345
- gata2.L: (NF stage 26, RNA in situ) PMID:11030622; (NF stage 43, RNA in situ) PMID:11030622
- gata3.S: (NF stage 26, RNA in situ) PMID:12421708
- gdf5.L: (NF stage 57 to 58, RNA in situ) PMID:15977182; (NF stage 41 to 45, RNA in situ) PMID:25446275; 1 more
- gdnf.L: (NF stage 33 and 34, RNA in situ) PMID:17049928; (NF stage 22, RNA in situ) PMID:17049928; 2 more
- gja1.L: (NF stage 52 to 56, RNA in situ) PMID:11578879
- gjb2.L: (NF stage 26 to 27, RNA in situ) PMID:16950205; (NF stage 27, RNA in situ) PMID:16950205
- gjc1.L (gap junction protein gamma 1 L homeolog): (NF stage 29 and 30 to 33/34, RNA in situ) PMID:12456713
- gli1.S: (NF stage 52 to 56, RNA in situ) PMID:11044611; (NF stage 53, RNA in situ) PMID:19544583; 1 more
- gli3.L: (NF stage 53, RNA in situ) PMID:19544583
- golga2.L (golgin A2 L homeolog): (NF stage 10 to 33/34, RNA in situ) PMID:30171710
- golm1.L: (NF stage 25, RNA in situ) PMID:22719994
- gpam.S: (NF stage 28, RNA in situ) PMID:22564474; (NF stage 26, RNA in situ) PMID:22564474
- greb1.L (growth regulating estrogen receptor binding 1 L homeolog): (NF stage 23, RNA in situ) PMID:21529371
- grem1.L: (NF stage 37 and 38, RNA in situ) PMID:9660951; (NF stage 51 to 53, RNA in situ) PMID:26527308; 4 more
- gsc.L (goosecoid homeobox L homeolog): (NF stage 13, RNA in situ) PMID:19027850; (NF stage 37 and 38, RNA in situ) PMID:9013932
- gsc.S: (NF stage 37 and 38, RNA in situ) PMID:25446275; (NF stage 33 and 34, RNA in situ) PMID:25446275; 1 more
- h3-3b.S: (NF stage 29 and 30, RNA in situ) PMID:23318639
- h3-5.L: (NF stage 28, RNA in situ) PMID:15977180
- hand2.L: (NF stage 53, RNA in situ) PMID:19544583; (NF stage 37 and 38, RNA in situ) PMID:11084656; 3 more
- hes1.L: (NF stage 22, RNA in situ) PMID:16818449
- hes4.L: (NF stage 22, RNA in situ) PMID:16818449
- hes4.S: (NF stage 28, RNA in situ) PMID:23342169; (NF stage 26 to 28, RNA in situ) PMID:11703945; 1 more
- hes5.5.S: (NF stage 23, RNA in situ) PMID:16818449
- hes5.6.L: (NF stage 28, RNA in situ) PMID:12558606; (NF stage 20 to 24, RNA in situ) PMID:12558606; 1 more
- hey1.S: (NF stage 25, RNA in situ) PMID:25446030; (NF stage 28, RNA in situ) PMID:19793883; 1 more
- hhip.L: (NF stage 32, RNA in situ) PMID:15617676
- hmg20a.L: (NF stage 42, RNA in situ) PMID:36709316; (NF stage 31, RNA in situ) PMID:36709316
- hmga2.L: (NF stage 23, RNA in situ) PMID:18425117; (NF stage 26, RNA in situ) PMID:26806704
- hmgn1.L: (NF stage 28, RNA in situ) PMID:18687117
- hnf1a.L: (NF stage 26, RNA in situ) PMID:27820600
- hnf1b.L: (NF stage 22 to 37/38, RNA in situ) PMID:26934292; (NF stage 25, RNA in situ) PMID:25446030; 7 more
- hoxa1.L: (NF stage 26, RNA in situ) PMID:15930115
- hoxa11.S: (NF stage 53 to 55, RNA in situ) PMID:19958756; (NF stage 54, RNA in situ) PMID:11472855; 6 more
- hoxa13.S: (NF stage 50, RNA in situ) PMID:19958756; (NF stage 51 to 52, RNA in situ) PMID:11472855; 11 more
- hoxa9.S: (NF stage 50 to 52, RNA in situ) PMID:11472855; (NF stage 51 to 52, RNA in situ) PMID:11472855; 1 more
- hoxb4.S: (NF stage 28, RNA in situ) PMID:11960701
- hoxc6.S: (NF stage 27, RNA in situ) PMID:19235717
- hoxd10.L: (NF stage 54, RNA in situ) PMID:11472855; (NF stage 55, RNA in situ) PMID:11472855; 2 more
- hoxd11.L: (NF stage 54, RNA in situ) PMID:17075873; (NF stage 54 to 58, RNA in situ) PMID:17075873; 2 more
- hoxd13.S: (NF stage 53, RNA in situ) PMID:19544583; (NF stage 53, RNA in situ) PMID:17075873; 2 more
- hoxd9.S: (NF stage 54, RNA in situ) PMID:11472855; (NF stage 51 to 52, RNA in situ) PMID:11472855; 3 more
- hspa5.S: (NF stage 28, RNA in situ) PMID:25398881
- hspa9.L: (NF stage 22, RNA in situ) PMID:26335666; (NF stage 24, RNA in situ) PMID:26335666
- hspd1.S: (NF stage 52 to 56, RNA in situ) PMID:18570684
- hunk.L: (NF stage 29 and 30, RNA in situ) PMID:16790480
- hyal2.L: (NF stage 28, RNA in situ) PMID:11804776
- id2.L: (NF stage 37 and 38, RNA in situ) PMID:14651922
- id3.L: (NF stage 37 and 38, RNA in situ) PMID:14651922
- id4.S (inhibitor of DNA binding 4, HLH protein S homeolog): (NF stage 24, RNA in situ) PMID:14651922
- igf1.L: (NF stage 24, RNA in situ) PMID:11944947
- ihh.S: (NF stage 51 to 55, RNA in situ) PMID:11044611
- inka1.S: (NF stage 25, RNA in situ) PMID:17314132
- ipo5.S: (NF stage 8 to 28, RNA in situ) PMID:10906471; (NF stage 29 and 30, RNA in situ) PMID:10906471; 1 more
- irs1.L: (NF stage 28, RNA in situ) PMID:21574211
- irx1.L: (NF stage 19 to 20, RNA in situ) PMID:18715948; (NF stage 28 to 29/30, RNA in situ) PMID:18715948; 3 more
- irx2.L: (NF stage 28 to 29/30, RNA in situ) PMID:18715948; (NF stage 19 to 20, RNA in situ) PMID:18715948; 2 more
- irx3.L: (NF stage 26, RNA in situ) PMID:19268445; (NF stage 22 to 25, RNA in situ) PMID:18715948
- jag1.L: (NF stage 28, RNA in situ) PMID:19793883; (NF stage 28, RNA in situ) PMID:12454931; 4 more

Identifier: XAO:0003046
Parent terms: is a tissue
